negative regulation of cell projection organization (GO:0031345)
Homo sapiens, miEAA, GO Annotations indirect mature

microRNAs (10):
- hsa-miR-1-3p
- hsa-miR-122-5p
- hsa-miR-124-3p
- hsa-miR-148a-3p
- hsa-miR-181a-5p
- hsa-miR-21-5p
- hsa-miR-23a-3p
- hsa-miR-24-2-5p
- hsa-miR-26b-5p
- hsa-miR-27a-3p
